Organism: Homo sapiens
Source: Harmonizome dataset DisGeNET Gene-Disease Associations
Set type: disease
Association: gene-disease associations curated from genetic association studies
Measurement: genetic association by data aggregation from genome-wide association and other genetic association studies

Genes (22):
- FKRP (fukutin related protein)
- POMT1 (protein O-mannosyltransferase 1)
- LARGE1 (LARGE xylosyl- and glucuronyltransferase 1)
- CRPPA (CDP-L-ribitol pyrophosphorylase A)
- POMGNT2 (protein O-linked mannose N-acetylglucosaminyltransferase 2 (beta 1,4-))
- POMT2 (protein O-mannosyltransferase 2)
- RXYLT1 (ribitol xylosyltransferase 1)
- DAG1 (dystroglycan 1)
- AKT1 (AKT serine/threonine kinase 1)
- B3GNT1
- TGDS (TDP-glucose 4,6-dehydratase)
- INPP5K (inositol polyphosphate-5-phosphatase K)
- GDF5 (growth differentiation factor 5)
- POMGNT1 (protein O-linked mannose N-acetylglucosaminyltransferase 1 (beta 1,2-))
- COL4A1 (collagen type IV alpha 1 chain)
- B3GALNT2 (beta-1,3-N-acetylgalactosaminyltransferase 2)
- POMK (protein O-mannose kinase)
- PTEN (phosphatase and tensin homolog)
- FKTN (fukutin)
- HSPG2 (heparan sulfate proteoglycan 2)
- SIL1 (SIL1 nucleotide exchange factor)
- BMPR1B (bone morphogenetic protein receptor type 1B)

Gene list: Metatarsal Valgus
Link: https://www.disgenet.org/browser/0/1/0/C4082144
